NuA4 histone acetyltransferase complex
Arabidopsis thaliana, Gene Ontology annotations

A complex having histone acetylase activity on chromatin, as well as ATPase, DNA helicase and structural DNA binding activities. The complex is thought to be involved in double-strand DNA break repair. Subunits of the human complex include HTATIP/TIP60, TRRAP, RUVBL1, BUVBL2, beta-actin and BAF53/ACTL6A. In yeast, the complex has 13 subunits, including the catalytic subunit Esa1 (homologous to human Tip60).

Identifier: GO:0035267
Synonyms: TIP60 histone acetylase complex; TIP60 histone acetyltransferase complex
Parent terms: is a H4/H2A histone acetyltransferase complex
Aspect: cellular component
Evidence codes: IBA biological aspect of ancestor; IDA direct assay; IEA electronic annotation; IPI physical interaction

Genes annotated directly (20):
- AT3G24870 (Helicase/SANT-associated, DNA binding protein): part of, IDA; IDA PMID:30104406; IDA PMID:35043580; IEA; 1 more
- AT1G79020 (Enhancer of polycomb-like transcription factor protein): part of, IDA PMID:30104406; IDA PMID:35043580; IEA
- AT4G32620 (Enhancer of polycomb-like transcription factor protein): part of, IEA
- AT4G14385 (histone acetyltransferase subunit NuA4-domain protein): part of, IDA PMID:30104406; IDA PMID:35043580
- AT1G02740 (MRG family protein): part of, IBA
- AT1G26470 (chromatin modification-like protein): part of, IBA; IEA
- ARP4 (actin-related protein 4): part of, IDA PMID:30104406; IDA PMID:35043580; IBA
- AT3G24880 (Helicase/SANT-associated, DNA binding protein): part of, IDA; IPI with TAF14, GAS41 PMID:25849764; IDA PMID:30104406; IDA PMID:35043580; 2 more
- AT5G04670 (Enhancer of polycomb-like transcription factor protein): part of, IEA; IBA
- HAM1: part of, IDA PMID:30104406; IDA PMID:35043580; IBA; IEA
- AT1G16690 (Enhancer of polycomb-like transcription factor protein): part of, IDA PMID:30104406; IDA PMID:35043580; IEA; IBA
- AT2G44430 (DNA-binding bromodomain-containing protein): part of, IBA
- HAM2: part of, IDA PMID:30104406; IDA PMID:35043580; IBA; IEA
- AT4G36080 (phosphotransferases/inositol or phosphatidylinositol kinase): part of, IDA PMID:30104406; IDA PMID:35043580; IBA
- AT2G47210 (myb-like transcription factor family protein): part of, IDA; IDA PMID:30104406; IDA PMID:35043580; IEA; 1 more
- AT4G37280 (MRG family protein): part of, IDA PMID:30104406; IDA PMID:35043580; IBA
- ING2 (PHD finger protein-like protein): part of, IDA PMID:30104406; IDA PMID:35043580; IBA
- AT2G17930 (Phosphatidylinositol 3- and 4-kinase family protein with FAT domain-containing protein): part of, IDA PMID:35043580; IBA
- GAS41 (YEATS family protein): part of, IDA; IDA PMID:30104406; IDA PMID:35043580; IBA
- TAF14 (TBP-associated factor 14): part of, IDA; IBA
